Gene list: crohn disease; crohn's disease; growth disorders
Species: Homo sapiens
Database: Harmonizome dataset GAD Gene-Disease Associations
Description: disease cluster belonging to disease group immune (Genetic Association Database)
Set type: disease
Association: gene-disease associations curated from genetic association studies
Measurement: genetic association by data aggregation from genome-wide association and other genetic association studies

Genes (21):
CENPW, ATG16L1, EFEMP1, SLC22A4, SLC22A5, ZNF678, ILRUN, IL23R, BSN, PTGER4, IHH, HHIP, LIN28B, ZBTB38, H1-3, NOD2, PHOX2B, SPAG17, CDK6, ANAPC13, CEP63
